CACTIN-AS1 (Homo sapiens): relations recorded in curated interaction databases

CACTIN-AS1 interacts with FXR1 (IntAct/BioGRID) [PMID 21653829]; PTEN (IntAct/BioGRID) [PMID 21653829].